# cerebellar purkinje cell differentiation

Organism: Homo sapiens
Source: Harmonizome dataset GO Biological Process Annotations 2015
Set type: biological process

The process in which neuroblasts acquire specialized structural and/or functional features that characterize the mature cerebellar Purkinje cell. Differentiation includes the processes involved in commitment of a neuroblast to a Purkinje cell fate. A Purkinje cell is an inhibitory GABAergic neuron found in the cerebellar cortex that projects to the deep cerebellar nuclei and brain stem. (Gene Ontology, GO_0021702)

Genes (12):
- ATXN2 (ataxin 2)
- ATP7A (ATPase copper transporting alpha)
- AGTPBP1 (ATP/GTP binding carboxypeptidase 1)
- RORA (RAR related orphan receptor A)
- ATP2B2 (ATPase plasma membrane Ca2+ transporting 2)
- LHX5 (LIM homeobox 5)
- CACNA1A (calcium voltage-gated channel subunit alpha1 A)
- FAIM2 (Fas apoptotic inhibitory molecule 2)
- HERC1 (HECT and RLD domain containing E3 ubiquitin protein ligase family member 1)
- LDB1 (LIM domain binding 1)
- CEND1 (cell cycle exit and neuronal differentiation 1)
- LHX1 (LIM homeobox 1)

Link: http://amigo.geneontology.org/amigo/term/GO:0021702
